# glutamate-gated receptor activity

Organism: Caenorhabditis elegans
Source: Gene Ontology annotations
Aspect: molecular function
Evidence codes: IDA direct assay; IEA electronic annotation

Catalysis of the transmembrane transfer of an ion by a channel that opens when glutamate has been bound by the channel complex or one of its constituent parts.

Genes annotated directly (1):
- glr-1 (Glutamate receptor 1): enables, IDA PMID:22958824; IEA

Further genes annotated to more specific terms (1):
- nmr-2 (Ionotropic glutamate receptor C-terminal domain-containing protein;PBPe domain-containing protein)

Identifier: GO:0004970
Synonyms: ionotropic glutamate receptor activity
Parent terms: is a dicarboxylic acid transmembrane transporter activity; is a glutamate receptor activity; is a amino acid transmembrane transporter activity; is a transmitter-gated monoatomic ion channel activity
Child terms with annotated genes: AMPA glutamate receptor activity (1); NMDA glutamate receptor activity (1)
